Organism: Homo sapiens
Source: Harmonizome dataset COMPARTMENTS Text-mining Protein Localization Evidence Scores
Set type: cellular component
Association: protein-cellular component associations from automated text-mining of biomedical literature
Measurement: association by text-mining

Genes (117):
EIF2S1 EIF5 EIF2S2 EIF2AK4 EIF2AK1 EIF4B EIF2B5 EIF2AK2 ATF4 EIF4G1 EIF2B1 EIF5B EIF4E EIF2AK3 EIF1AX EIF1AY EIF3CL EIF3C NGDN EEF2 HIVEP3 PPP1R15A EIF2B2 GCN1 CSN1S1
EIF4EBP1 GCDH AGO1 EIF5A DTD1 BZW2 PPP1R15B CDC123 RNASEL RPS6 ASNS ATF6 CELF1 MTOR PPP1R2 DDIT3 XBP1 CSNK2A1 EIF2S3 DCD ERN1 LGTN ELF2 TIA1 CPNE6
NCK1 PPP1R1A SPIC ATF5 TXNL4B ATF3 RPS6KB1 ABCF1 INS ATL2 TRMT61A NRF1 RALY DHX29 ABCE1 BAG5 EEF2K IFIT1 EEF1B2 DECR1 MTIF2 EEF1A1 DENR PYGB PYGL
PYGM CEBPB RPS5 PAPSS1 USP9Y RNASEH2A BCAP29 SPDEF CSDE1 BAG3 SSB HARS1 HSPA4 MAPK1 EIF4H CSN2 OPN3 EMC10 RCN1 OTUB1 HSP90B1 CNGB3 EIF4A1 UBE2D2 EIF4G2
UBE2B EIF3G UTY EIF3E IPO5 ACLY DDX24 CNGA3 TIAL1 RIPK4 SRF TSFM PEX10 LARS1 IFNA2 CASP3 XPOT

Set: eukaryotic translation initiation factor 2 complex
Complex of three heterogeneous polypeptide chains, that form a ternary complex with initiator methionyl-tRNA and GTP. This ternary complex binds to free 40S subunit, which subsequently binds the 5' end of mRNA. (Gene Ontology, GO_0005850)
